# release of cytochrome c from mitochondria

Organism: Gallus gallus
Source: Gene Ontology annotations
Aspect: biological process
Evidence codes: IBA biological aspect of ancestor; IEA electronic annotation; ISS sequence or structural similarity

The process that results in the movement of cytochrome c from the mitochondrial intermembrane space into the cytosol, which is part of the apoptotic signaling pathway and leads to caspase activation.

Genes annotated directly (3):
- BCL2L1 (BCL2 like 1): involved in, IBA; IEA
- BAK1 (BCL2 antagonist/killer 1): involved in, IBA; IEA
- BCL2 (BCL2 apoptosis regulator): involved in, ISS; IBA; IEA

Genes annotated directly: involved in, IEA (4):
BID, PMAIP1, SFN, GGCT

Genes annotated directly: involved in, IBA (4):
BOK, A0A8V0ZC85, BCL2L10, MCL1

Identifier: GO:0001836
Parent terms: is a apoptotic mitochondrial changes; part of apoptotic signaling pathway
